Disease: autosomal dominant tubulointerstitial kidney disease 2
Species: Homo sapiens
Database: Rat Genome Database disease ontology annotations
Description: An autosomal dominant tubulointerstitial kidney disease characterized by adult onset of impaired renal function and salt wasting resulting in chronic renal insufficiency and end-stage renal failure by the sixth decade that has material basis in eterozygous mutation in the MUC1 gene on chromosome 1q22.
Identifier: DOID:0061118
Synonyms: ADMCKD1; ADTKD2; AUTOSOMAL DOMINANT MEDULLARY CYSTIC KIDNEY DISEASE WITH OR WITHOUT HYPERURICEMIA; MCKD1; medullary cystic kidney disease 1; medullary cystic kidney disease, autosomal dominant
Parent terms: is a autosomal dominant tubulointerstitial kidney disease
Evidence codes: EXP inferred from experiment; IAGP association of genotype and phenotype

Genes annotated directly (3):
- HNF1B (HNF1 homeobox B): IAGP from ClinVar PMID:12148114
- MUC1 (mucin 1, cell surface associated): EXP from CTD PMID:23396133; IAGP from ClinVar; IAGP from OMIM; 2 more
- UMOD (uromodulin): IAGP from ClinVar; IAGP from ClinVar PMID:20172860; IAGP from ClinVar PMID:21060763; 2 more
